Disease: Alcohol withdrawal syndrome
Species: Homo sapiens
Database: DisGeNET, curated associations
UMLS: C0236663
Class: Disease or Syndrome

Associated genes (8):
- AR (androgen receptor): score 0.34; PSYGENET; 3 papers
- LEP (leptin): score 0.33; PSYGENET; 3 papers
- MPDZ (multiple PDZ domain crumbs cell polarity complex component): score 0.32; PSYGENET; 3 papers
- CYP19A1 (cytochrome P450 family 19 subfamily A member 1): score 0.31; PSYGENET; 1 papers
- NGF (nerve growth factor): score 0.31; PSYGENET; 1 papers
- KDM4C (lysine demethylase 4C): score 0.31; PSYGENET; 1 papers
- MALAT1 (metastasis associated lung adenocarcinoma transcript 1): score 0.31; PSYGENET; 1 papers
- GLUL (glutamate-ammonia ligase): score 0.30; PSYGENET; 1 papers
